PSMD7
Homo sapiens, Enrichr library BioPlex 2017

Set type: proteins that physically interact with the named protein or belong to its complex
Resource: http://bioplex.hms.harvard.edu/

Genes (34):
ADRM1, BRAT1, CCDC22, CCDC74B, CCDC92, CDR2, KTN1, LRRC15, ODF1, PAAF1, PSMB1, PSMB3, PSMB9, PSMC1, PSMC3, PSMC4, PSMC5, PSMD1, PSMD11, PSMD12, PSMD13, PSMD14, PSMD2, PSMD3, PSMD4,
PSMD5, PSMD6, PSMD8, REX1BD, RNF20, SNX20, TRIM11, UCHL5, VPS53
